Organism: Rattus norvegicus
Source: Gene Ontology annotations
Aspect: biological process
Evidence codes: IBA biological aspect of ancestor; IEA electronic annotation; IMP mutant phenotype; ISO sequence orthology

Genes annotated directly (8):
- Rap2c (RAP2C, member of RAS oncogene family): involved in, IEA; ISO
- Tjp1 (tight junction protein 1): involved in, IBA; ISO
- Tjp2 (tight junction protein 2): involved in, ISO
- F11r (F11 receptor): involved in, IBA; ISO
- Cldn1 (claudin 1): involved in, IMP PMID:22684624
- Afdn (afadin, adherens junction formation factor): involved in, ISO
- Icam1 (intercellular adhesion molecule 1): involved in, IMP PMID:10201790
- Rapgef2 (Rap guanine nucleotide exchange factor 2): involved in, ISO

Genes annotated directly: acts upstream of or within, ISO (4):
- Fasn (fatty acid synthase)
- Mir874 (microRNA 874)
- Myd88 (MYD88, innate immune signal transduction adaptor)
- Ptprs (protein tyrosine phosphatase, receptor type, S)

Shown not to apply (4):
- Rab1a (RAB1A, member RAS oncogene family): involved in, ISO
- Rap2b (RAP2B, member of RAS oncogene family): involved in, ISO
- Rapgef6 (Rap guanine nucleotide exchange factor 6): involved in, ISO
- Rab1b (RAB1B, member RAS oncogene family): involved in, ISO

GO term: establishment of endothelial intestinal barrier
The establishment of a barrier between endothelial cell layers of the intestine to exert specific and selective control over the passage of water and solutes, thus allowing formation and maintenance of compartments that differ in fluid and solute composition.
Identifier: GO:0090557
Parent terms: is a establishment of endothelial barrier
